GO term: histone H3K27 methyltransferase activity
Species: Caenorhabditis elegans
Database: Gene Ontology annotations
Description: Catalysis of the reaction: S-adenosyl-L-methionine + histone H3 L-lysine (position 27) = S-adenosyl-L-homocysteine + histone H3 N6-methyl-L-lysine (position 27). This reaction is the addition of a methyl group to the lysine residue at position 27 of the histone H3 protein.
Identifier: GO:0046976
Synonyms: histone H3K27 methylase activity; histone lysine N-methyltransferase activity (H3-K27 specific); histone methylase activity (H3-K27 specific); histone methylase activity (H3-K56 specific); histone methyltransferase activity (H3-K27 specific); histone-H3K27 methyltransferase activity
Parent terms: is a protein-lysine N-methyltransferase activity; is a histone H3 methyltransferase activity
Child terms with annotated genes: histone H3K27 trimethyltransferase activity (1)
Aspect: molecular function
Evidence codes: IBA biological aspect of ancestor; IDA direct assay; IEA electronic annotation; IMP mutant phenotype

Genes annotated directly (1):
- mes-2 (Histone-lysine N-methyltransferase mes-2): enables, IMP PMID:15380065; IMP PMID:23103171; IBA; IEA

Complexes and other annotated entities (1):
- Polycomb Repressive Complex 2: enables, IDA PMID:15380065
